# PMC1483835-1471-2377-6-18-S6.xls-表2-2 Down-Unnamed 2

Organism: Homo sapiens
Source: Enrichr library Rummagene signatures
Set type: gene sets mined from supplementary tables of open-access papers
Resource: https://rummagene.com/

Labelled down (24):
ABCC3, ALDH1A1, ALDH2, AP1S2, ATP2B1, ATP6AP2, CCL24, CD9, CYP27A1, FOS, GCG, IL1A, ITGAM, KIT, MGST2, MYCL, MYCLP1, NR6A1, NRG1, PLCB2, PRKCG, PTGS1, TLR5, TPST1

Study: PMC1483835
